Gene set: PMC4029581-pone.0096139.s003.xlsx-Sheet1-Supplementary Table S3 Genes Up At Least 5-Fold In Pairwise Comparisons Between Two Fetal Astrocyte And Two NSC Samples
Species: Homo sapiens
Database: Enrichr library Rummagene signatures
Study: PMC4029581
Set type: gene sets mined from supplementary tables of open-access papers
Resource: https://rummagene.com/

Labelled up (314):
ABCC3, ACCS, ACOX2, ACTC1, ADORA1, ADORA2B, ADRA1B, ADRB2, AFAP1L2, AFF2, AHNAK2, AKR1C1, AKR1C2, AKR1C3, AKR1C4, ALDH1A3, ANO1, ANO4, ANXA4, ARHGAP22, ARHGEF3, ARL4C, ATG4A, B3GALNT1, B4GALT1,
BACE2, BBOX1, BCL6, BEND6, BHLHE40, BHLHE41, BLVRB, C1QL1, CA12, CABP7, CAVIN3, CBR1, CCDC9B, CCL2, CD164, CD2AP, CD44, CD59, CD74, CD9, CDH13, CDKN2A, CDKN2B, CFI, CLDN11,
CLDN23, CNIH3, CNR1, COBL, COL1A1, COL22A1, COL5A1, COL6A3, COLEC12, COMT, CPA4, CPQ, CRYAB, CSDC2, CTHRC1, CTSO, CTSZ, CXCL12, CXCL14, DACT1, DKK3, DLK1, DMRTA2, DNAJA4, DNM3,
DPF3, DUSP23, DYNLT3, ECHDC2, ECHDC3, EDN1, EDNRA, EFEMP1, EFNA1, EHD2, EHD3, EMX2, EVA1C, F2RL1, F3, FAIM, FAM107A, FAM20C, FAM50B, FBLN5, FBXO32, FBXO4, FLNC, FNDC1, FOXD1,
FOXG1, GABBR2, GALNT5, GAS6, GBP1, GBP2, GBP3, GBP5, GCNT1, GFAP, GFPT2, GJB2, GLIPR1, GLT8D2, GPX7, GRB14, GRIK5, GRPR, HEPACAM, HEY1, HLA-DMA, HLA-DMB, HLA-DOA, HLA-DRA, HLA-DRB1,
HLA-DRB3, HLA-DRB4, HLA-DRB5, HMOX2, HOMER2, HOPX, HSPA1A, HSPA2, HSPB6, IAH1, IFI44, IFI44L, IGFBP7, IL1R1, IL6, INSYN2A, IRAK2, IRS2, ITGA11, ITGA3, JADE2, JPH1, KCNK1, KCNK2, KLF5,
KRT80, L3HYPDH, LAYN, LGALS1, LGALS3, LGALS3BP, LGALS8, LHX2, LMNA, LMO2, LRFN5, LRP1B, LRRC3B, LTBP2, MALL, MAP1LC3A, MAP3K5, MBP, MCAM, MDGA1, ME1, ME3, MET, MFAP4, MFAP5,
MGMT, MLPH, MMP7, MOCOS, MORC4, MT1X, MT2A, MTMR11, MVP, MX1, MX2, MYLK, NABP1, NCEH1, NFIC, NFIX, NIBAN1, NIPAL3, NME3, NNAT, NNMT, NPAS2, NPY, NR2E1, NTNG1,
OCA2, OCIAD2, OLFML2A, OSBP2, OSBPL10, OTX1, P4HA2, PAMR1, PCOLCE2, PDE1C, PDGFRA, PDLIM4, PEG3, PERP, PHF11, PID1, PLAU, PLD6, PLIN2, PLOD2, PLP2, PLPPR4, PMEPA1, PMP2, PMP22,
POLD4, POSTN, PPIC, PRDM16, PRICKLE2, PRRX1, PRUNE2, PSMB8, PTCHD1, PTGER4, PTGS2, PTHLH, PTPRE, RAB11FIP5, RAB38, RAB7B, RAMP1, RBKS, RCAN2, RETREG1, RGS4, RNF128, RPE65, RTN1, S100A11,
S100A16, S100A6, SCG5, SERP2, SERPINA3, SETD6, SGK1, SHB, SIRPA, SLC16A4, SLC22A4, SLC22A5, SLC25A18, SLC25A43, SLC35F3, SLCO2A1, SLCO5A1, SMAGP, SOX15, SPOCD1, SPOCK2, SRGN, SRPX, SRPX2, SSH3,
STC1, STEAP3, STOM, SYNC, SYNJ2, SYT17, TAGLN2, TDRD7, TFAP2C, TGFA, TGFB3, TGFBI, TGM2, TM4SF1, TMEM108, TMEM163, TNFRSF10A, TNFRSF10B, TNFRSF10C, TNFRSF10D, TNFSF4, TOR4A, TPD52L1, TPM2, TRAF3IP2,
TSPO, TSPYL5, TSTD1, TUBA4A, TUSC1, UBASH3B, ULBP1, ULBP2, ULBP3, VAMP5, VSNL1, ZBTB20, ZFP3, ZNF703
